Organism: Rattus norvegicus
Source: Gene Ontology annotations
Aspect: molecular function
Evidence codes: IDA direct assay; IEA electronic annotation; ISO sequence orthology

Genes annotated directly (5):
- Slc1a3 (solute carrier family 1 member 3): enables, ISO
- Slc1a5 (solute carrier family 1 member 5): enables, IEA
- Slc25a12 (solute carrier family 25 member 12): enables, ISO
- Slc25a13 (solute carrier family 25 member 13): enables, IEA; ISO
- Slc38a2 (solute carrier family 38, member 2): enables, IDA PMID:10811809

Further genes annotated to more specific terms (15):
Grik1 Slc38a6 Slc1a6 Slc17a7 Slc13a3 Slc1a2 Slc7a11 Slc17a6 Ucp2 Slc17a8 Slc1a4 Slc25a22 Slc1a1 Slc1a7 Slc25a18

GO term: acidic amino acid transmembrane transporter activity
Enables the transfer of acidic amino acids from one side of a membrane to the other. Acidic amino acids have side chains with a negative charge at pH 7.3.
Identifier: GO:0015172
Parent terms: is a amino acid transmembrane transporter activity
Child terms with annotated genes: L-glutamate transmembrane transporter activity (16); L-aspartate transmembrane transporter activity (10)
